ZNF652 (zinc finger protein 652)
Homo sapiens, ChEA3 tissue library, cervix

Content: genes co-expressed with the factor in samples of this tissue

Co-expressed genes (300):
FAM178B, ZNF75A, SLITRK1, HINT3, RNASEH2B, SLC23A3, PCNX2, PCSK2, HES7, EFR3B, TMC5, FCGR2A, TTC39C, GDPGP1, ZNF492, SULT1A1, PCDHB1, AC006509.7, ADCY9, SLC4A1, SIAE, ZNF320, KCNH6, RPSAP46, MIR1915HG,
ALG14, TRIM72, ZNF578, RP11-345J4.3, GPATCH2, TCEANC2, PPM1N, SCUBE1, GBP1P1, SYCP3, ZDHHC15, AL354828.1, PGBD4, EMX2, RPL21P122, C10orf67, MTHFD2P1, FAM110D, FAM161A, FTH1P2, ADD2, RP11-628J14.1, CNR2, FGF18, FAM76A,
MIA2, RAB2B, FMR1, CTC1, CACNA1A, CD180, HMGB1P39, MDGA2, LRRC37A, PLCE1, LGI1, AC074141.3, CNDP1, MON1B, CCNDBP1, SRGAP2B, KAT7, C19orf48P, BROX, RP1-34L19.1, RIPPLY3, HNRNPA1P54, GNPTAB, PAFAH2, SFI1,
LMO3, ZNF546, HOOK2, ZNF610, FOXB1, HP, ZNF70, MIXL1, HMGN1P14, LRRC19, LMOD3, TMEM67, ARIH1, CHRNB4, BAG4, TNFRSF13C, AMER3, ZNF397, MPP4, SLC30A7, HNRNPA1L3, FUT2, PARD6B, IL1RAPL1, ZBTB20,
LIPC, CDKL1, UBTFL11, RP11-93O17.2, PPARA, PPIAL4G, KXD1, C17orf67, RP5-994D16.11, RP11-325O24.5, ZNF66, KLLN, RP11-503N18.5, ELAVL3, ERBB3, ZSWIM1, HNRNPA1P40, FGF8, DCLRE1C, SFTPB, U2AF1L4, GPR35, PCDHB16, KLHL33, EIF1AY,
SLC60A2P1, ROR1, SLC15A1, LIPE, KIF19, SLC25A48, KB-1980E6.2, GRAMD4P3, FAM234B, OPRK1, PLA2G4D, EMC3-AS1, MYOG, HNF1B, MMACHC, GPLD1, SEC14L6, NKAP, CELF5, MIR9-1HG, SERAC1, PRCP, RAB12, ZNF285, C2orf68,
RHOXF2B, ZNF333, CACNA1E, DPP6, PDE11A, EMCN, SLC25A42, WNK4, TMC1, TPSB2, ADAMTS18, ZNF268, AGBL2, DRC8, PSG2, CCNC, ZNF284, SPATA4, SLC48A1, RP11-111M22.2, SLC19A3, USF1, AC083899.1, CCDC27, ZNF483,
RND2, C9orf78, PAX5, POU2F3, METTL16, RPS2P45, SYT14, AFMID, CRX, FAABTP, GPALPP1, ZSCAN2, STAG2, KCNMB1, CCNL1, ADH6, KCTD19, USP32P1, ZNF485, MYH7B, RP11-473P24.2, AC008686.1, ABC7-42418200C9.1, SV2B, GNRHR2,
MAST3, CNKSR2, FAM117A, CTD-2062F14.2, ZNF419, TBR1, PPIL6, GRIA4, LYPD4, RPS3AP46, LRRC4C, ZC2HC1C, SLC2A3P1, RP4-701O16.5, SLC14A1, TCEANC, RAB33B, EIF4BP7, RHD, AC091493.1, COX6B1P7, SLC41A2, LLNLF-187D8.1, SUZ12P1, DPPA4,
H2AC2P, MTND2P18, OR5J1P, RNASE12, RP11-505K1.1, ATP5MFP3, CTD-2269E23.4, FMO11P, RP11-703P11.1, GFOD2, BOD1P2, BSPH1, CTD-2355J17.2, CTD-2535P7.2, FTLP4, MTCO2P23, MTND1P29, OR4A12P, OR4A16, OR4C46, OR4X7P, OR52E4, OR5BM1P, OR5D3, OR5H2,
OR5H5P, RBPJP5, RBPJP7, RP11-164O23.5, RP11-213N20.1, RP11-359P14.3, RP11-359P18.5, RP11-453D21.1, RP11-496B10.1, RP11-5P18.3, RP11-603B13.1, RP11-812D23.1, RP11-90K18.1, TRAJ58, TTTY25P, RP11-813B8.1, NOVA1, RPL21P38, KCNMB4, KRTAP9-1, AC004062.2, AC005255.6, BMP15, KRTAP9-9, OR2AJ1,
OR2M1P, OR4D10, OR52S1P, OR52Z1, OR5AS1, OR6Y1, REG1CP, RP11-1081L13.5, RP11-432M8.20, RP11-736K12.1, RP11-74D3.2, RPL7AP72, ICA1L, DR1, RP11-490D19.11, LL22NC03-24A12.9, OR10G6, PTF1A, OR4A13P, RP3-431P23.2, ABHD17AP9, AGGF1P4, AL050303.12, AP006288.1, BNIP3P6
